microRNA set: GO0042593 glucose homeostasis
Species: Mus musculus
Database: miEAA, miRWalk GO mature

microRNAs (33):
- mmu-miR-9-5p
- mmu-miR-709
- mmu-miR-27a-3p
- mmu-miR-425-5p
- mmu-miR-210-3p
- mmu-miR-301b-3p
- mmu-let-7b-5p
- mmu-miR-30e-5p
- mmu-miR-20a-5p
- mmu-miR-340-5p
- mmu-miR-17-5p
- mmu-miR-223-3p
- mmu-miR-106a-5p
- mmu-miR-149-5p
- mmu-miR-101a-3p
- mmu-miR-15a-5p
- mmu-miR-7b-5p
- mmu-miR-449a-5p
- mmu-miR-541-5p
- mmu-miR-758-3p
- mmu-miR-19b-3p
- mmu-miR-93-5p
- mmu-miR-34b-5p
- mmu-miR-24-3p
- mmu-miR-122-5p
- mmu-miR-362-5p
- mmu-miR-324-3p
- mmu-miR-190a-5p
- mmu-miR-124-3p
- mmu-miR-136-5p
- mmu-miR-297a-5p
- mmu-miR-106b-5p
- mmu-miR-181a-5p
